Organism: Mus musculus
Source: MSigDB 2026.2.Mm, Mammalian Phenotype Ontology

Members (42):
Acvr2a, Apaf1, Brip1, Cep63, Cirbp, Csnk2a2, Ddr2, Dhh, Dmrtc2, Ehd1, Etv5, Fancb, Fancm, Fshb, Fshr, Gm38999, H3f4, Helq, Hmga2, Kif18a, Lancl1, Mcm9, Mettl5, Nxf2, Pafah1b1,
Phyh, Pik3cb, Piwil2, Pramel1, Rad18, Ranbp9, Rnf138, Rnf8, Rpl39l, Sohlh2, Spata2, Tdrd9, Tsga10, Tspyl5, Usp1, Wfs1, Zbtb16

Set: MP_ABNORMAL_SPERMATOGONIA_MORPHOLOGY
any structural anomaly of the large unspecialized male germ cells that give rise to spermatocytes
Exact source: MP:0006378
